Pathway: Netrin-mediated signaling events
Species: Rattus norvegicus
Database: NCI-Nature Pathway Interaction Database, Enrichment Map gene sets
Note: members projected from human orthologs

Genes (27):
Bcar1, Camk2a, Dapk1, Dcc, Elmo1, Fyn, Map1b, Map2k1, Map2k2, Mapk1, Mapk3, Myo10, Nck1, Ntn1, Pak1, Pik3r1, Pitpna, Plcg1, Ptk2, Rac1, Rhoa, Src, Trio, Unc5a, Unc5b,
Unc5c, Yes1
